Organism: Mus musculus
Source: miRecords validated targets

Validated targets (1):
- Hif1a (hypoxia inducible factor 1, alpha subunit): PMID 20458739

microRNA: rno-mir-199a
